# orotate phosphoribosyltransferase activity

Organism: Caenorhabditis elegans
Source: Gene Ontology annotations
Aspect: molecular function
Evidence codes: IBA biological aspect of ancestor; IDA direct assay; IEA electronic annotation

Catalysis of the reaction: orotidine 5'-phosphate + diphosphate = orotate + 5-phospho-alpha-D-ribose 1-diphosphate.

Genes annotated directly (2):
- R12E2.11 (Orotate phosphoribosyltransferase): enables, IDA PMID:19645718; IEA; IBA
- umps-1 (Orotidine 5'-phosphate decarboxylase): enables, IDA PMID:19645718; IEA; IBA

Identifier: GO:0004588
Parent terms: is a pentosyltransferase activity
